dopaminergic neuron
Danio rerio, Alliance of Genome Resources curated wild-type expression

A neuron that releases dopamine as a neurotransmitter.

Identifier: ZFA:0009301
Synonyms: dopaminergic neurons
Parent terms: is a neuron
Aspect: zebrafish anatomy

Genes expressed here (12):
- ddc (dopa decarboxylase): (Larval:Day 4, RNA in situ) PMID:22728160; (Larval:Protruding-mouth, RNA in situ) PMID:22728160
- gch1 (GTP cyclohydrolase 1): (Larval:Protruding-mouth, RNA in situ) PMID:30995231
- nr4a2a (nuclear receptor subfamily 4, group A, member 2a): (Larval:Protruding-mouth, RNA in situ) PMID:29339520; (Larval:Day 4, RNA in situ) PMID:18053265
- nr4a2b (nuclear receptor subfamily 4, group A, member 2b): (Larval:Protruding-mouth, RNA in situ) PMID:18053265; (Larval:Day 4, RNA in situ) PMID:18053265
- ntsr1 (neurotensin receptor 1 (high affinity)): (Adult, RNA in situ) PMID:25421126; (Hatching:Long-pec, RNA in situ) PMID:25421126
- otpa (orthopedia homeobox a): (Larval:Protruding-mouth, RNA in situ) PMID:17481897
- otpb (orthopedia homeobox b): (Larval:Protruding-mouth, RNA in situ) PMID:17481897
- park7 (parkinson protein 7): (Adult, immunohistochemistry) PMID:16942755
- sim1a (SIM bHLH transcription factor 1a): (Hatching:Long-pec, RNA in situ) PMID:19253397
- slc6a3 (solute carrier family 6 member 3): (Larval:Day 5, RNA in situ) PMID:27539857; (Larval:Protruding-mouth, RNA in situ) PMID:21932324; 11 more
- th (tyrosine hydroxylase): (Pharyngula:High-pec, western) PMID:26095893; (Pharyngula:Prim-15, RNA in situ) PMID:17481897; 49 more
- th2 (tyrosine hydroxylase 2): (Larval:Protruding-mouth, RNA in situ) PMID:24324558; (Larval:Days 7-13, RNA in situ) PMID:24324558
